Organism: Mus musculus
Source: Mouse Genome Informatics, Mammalian Phenotype annotations of single-gene genotypes

Genes whose perturbation gives this phenotype (10):
- Fshr (follicle stimulating hormone receptor): Fshr<tm1Saco>/Fshr<tm1Saco> PMID:10775161
- Oca2 (oculocutaneous albinism II): Oca2<p-6H>/Oca2<p-6H> PMID:5565073; Oca2<p-25H>/Oca2<p-25H> PMID:5565073
- Meig1 (meiosis expressed gene 1): Meig1<tm1Shpi>/Meig1<tm1Shpi> PMID:20004656
- Agfg1 (ArfGAP with FG repeats 1): Agfg1<tm1Jvd>/Agfg1<tm1Jvd> PMID:15705627
- Ido1 (indoleamine 2,3-dioxygenase 1): Ido1<tm1Alm>/Ido1<tm1Alm> PMID:21189261
- Nf1 (neurofibromin 1): Nf1<Mhdadsk9>/Nf1<+> PMID:30571760
- Arrdc5 (arrestin domain containing 5): Arrdc5<em1Oat>/Arrdc5<em1Oat> PMID:37069147
- Hipk4 (homeodomain interacting protein kinase 4): Hipk4<tm1b(KOMP)Mbp>/Hipk4<tm1b(KOMP)Mbp> PMID:32163033
- Bmi1 (Bmi1 proto-oncogene, polycomb ring finger): Bmi1<tm1Brn>/Bmi1<tm1Brn> PMID:29559852
- Ing2 (inhibitor of growth family, member 2): Ing2<tm1.1Ccha>/Ing2<tm1.1Ccha> PMID:21124965

Phenotype: enlarged sperm head
increased size of the head segment of the sperm cell
Identifier: MP:0009233
Synonyms: enlarged sperm heads; increased sperm head size; large sperm head; large sperm heads; large-headed sperm; macrocephalic sperm
Parent terms: is a abnormal sperm head morphology
